GO term: hedgehog family protein binding
Species: Macaca mulatta
Database: Gene Ontology annotations
Description: Binding to a member of the hedgehog protein family, signaling proteins involved in development.
Identifier: GO:0097108
Parent terms: is a protein binding
Aspect: molecular function
Evidence codes: IBA biological aspect of ancestor; IEA electronic annotation

Genes annotated directly (2):
- PTCH1 (patched 1): enables, IBA; IEA
- HHIP (hedgehog interacting protein): enables, IEA
